Organism: Homo sapiens
Source: Harmonizome dataset Roadmap Epigenomics Histone Modification Site Profiles
Set type: histone modification site profile
Association: gene-histone modification site profile associations by modification of histone near gene in cell or tissue
Measurement: histone DNA-binding by ChIP-seq

Genes (1559):
A1BG-AS1 AADAT AARD AASS ABCB4 ABCG2 ABHD12B ACADL ACAP1 ACBD7 ACCSL ACHE ACOT12 ACP5 ACP7 ACSL4 ACSS3 ACTC1 ACVRL1 ADAM11 ADAM12 ADAM30 ADAMTS12 ADAMTS15 ADAMTS16
ADAMTS17 ADAMTS20 ADAMTS7 ADAMTS9 ADAP2 ADARB2 ADARB2-AS1 ADCY1 ADCY4 ADCY5 ADCY6 ADCY8 ADGRB1 ADGRG3 ADGRL2 ADGRV1 ADORA2A ADORA2A-AS1 ADRA1D ADRA2A ADRB1 AEBP1 AGAP11 AGBL4 AIFM3
AK4 AK5 AKAIN1 AKR1E2 ALAS2 ALKAL1 ALOX15 ALPL AMDHD1 AMER1 AMER3 AMOT AMOTL2 ANGPTL4 ANK1 ANKK1 ANKRD45 ANO3 ANO5 ANO6 ANPEP ANTXR1 ANXA6 AP1S2 APBB1
APCDD1 APOC1P1 APOC3 APOE AQP2 AQP4 AQP5 ARHGAP10 ARHGAP4 ARHGAP6 ARHGAP8 ARHGEF10L ARHGEF40 ARL10 ARMCX4 ARMS2 ARSJ ASAP1 ASB10 ASPDH ASRGL1 ASXL3 ATCAY ATP1B4 ATP2B3
ATP2C2 ATP8A2 ATP8B1 ATP8B2 ATXN3L AVPR1B B3GALNT1 B3GALT5-AS1 B3GAT2 B3GNT4 B3GNT5 B4GALNT3 BACE1 BAIAP2L1 BASP1 BASP1-AS1 BCAM BCOR BCRP2 BDKRB2 BEAN1 BEGAIN BEST2 BHLHA15 BHLHE22
BHMT BICC1 BLVRA BMAL2 BMERB1 BMP3 BMP7 BNIP3 BPIFA2 BPIFB3 BRSK1 BSND BSX BTC BTG4 C10orf53 C10orf67 C12orf42 C12orf56 C15orf32 C1QTNF12 C1QTNF2 C1QTNF4 C1R C1S
C20orf203 C2CD4C C2orf72 C3orf80 C6orf141 C8orf34 C9orf50 CA14 CA3 CA4 CA5B CABCOCO1 CACNA1A CACNA1C CACNA2D1 CACNA2D3 CACNB4 CACNG3 CACNG8 CADM3 CADPS CADPS2 CALB1 CALB2 CALCA
CALCB CALHM2 CAMK2B CAMK2N1 CAMK4 CAMSAP3 CAND2 CARD9 CARTPT CASKIN1 CASR CAV1 CAVIN3 CBLC CCBE1 CCDC102A CCDC152 CCDC180 CCDC184 CCDC63 CCDC78 CCDC85A CCDC88A CCKBR CCL17
CCM2L CCN4 CCNA1 CCND3 CCR2 CCR7 CCSER1 CD109 CD1D CD209 CD247 CD300LF CD70 CD8A CDC27 CDCA7 CDCP1 CDH13 CDH15 CDH22 CDHR5 CDKL5 CDO1 CDRT15P3 CEACAM20
CEACAM3 CEACAM4 CECR7 CEMIP CERCAM CERS3 CES5AP1 CFAP157 CFAP46 CFAP69 CFAP92 CFAP95 CFD CGNL1 CGREF1 CHDH CHGB CHI3L1 CHRNA2 CHRNA7 CHRNE CHRNG CHST11 CHST8 CHSY3
CIMIP4 CKM CLC CLDN4 CLDN6 CLEC14A CLEC2L CLIC3 CLMP CLSTN2 CLSTN3 CLUL1 CLVS2 CMKLR2 CMTM2 CMTM5 CNGB1 CNIH3 CNMD CNN1 CNR1 CNRIP1 CNTN1 CNTN4 CNTNAP5
COBL COCH COL12A1 COL13A1 COL15A1 COL18A1 COL21A1 COL24A1 COL25A1 COL4A3 COL4A4 COL4A5 COL5A1 COL6A1 COL9A2 COL9A3 COPZ2 COX6B2 CPAMD8 CPE CPEB1 CPLX1 CPLX2 CPNE5 CPT1C
CPVL CR1 CRABP2 CRB3 CREG2 CRH CRHR2 CRLF1 CRX CRYAB CRYBB1 CSDC2 CSF1 CSPG4 CSRP2 CST6 CTBP2 CTHRC1 CTNNA2 CTNND2 CTPS2 CTRB2 CTSF CTTNBP2 CXCL1
CXCR3 CXCR4 CYGB CYP11A1 CYP27A1 CYP2S1 CYP4F22 CYP8B1 DACT1 DACT2 DAW1 DBN1 DBNDD1 DCHS1 DCHS2 DCX DEFB1 DEFB134 DEGS2 DEUP1 DGCR5 DGKZ DHCR24 DIAPH2 DLG5
DLK2 DLL3 DLL4 DMKN DMRTA2 DNAH10 DNAH8 DNAH9 DNAJB5 DNAJB8-AS1 DNASE1L2 DOC2GP DOCK2 DOCK8-AS1 DPY19L2P2 DPY19L2P4 DPYSL3 DPYSL4 DRC1 DRD1 DRD5 DTX3 DUOX1 DUSP2 DUSP21
DYDC1 DYDC2 DYNLT5 DYRK3 DZIP1L EBF3 EBI3 ECEL1P2 ECRG4 EDA2R EDN3 EEF1DP3 EFHC2 EFNA5 EGFL7 EGFLAM EGFR EIF4E3 ELMOD1 ELN ELOVL2 ELOVL4 ELOVL7 EMBP1 EMID1
EMILIN2 EML2 EML5 EML6 ENO4 ENPP6 ENTREP2 EOMES EPB41L4A EPCAM EPHA10 EPHA6 EPHX3 EPHX4 EPPK1 ERBB4 EREG ERICH3 ERN2 ERVMER34-1 ESM1 ESRP1 ESX1 ESYT3 EVC2
EXTL1 EYA1 EYA2 F10 F13A1 F2R F2RL3 F5 FAAH FAIM2 FAM110B FAM110C FAM120A2P FAM131B FAM131C FAM133A FAM135B FAM162B FAM167A FAM81A FAT4 FBLN1 FBN1 FBN2 FBN3
FBXO17 FBXO27 FBXO41 FERMT1 FERMT2 FEZF2 FFAR2 FGF20 FGF4 FGF5 FGFR4 FGR FHIP1A FHL3 FHOD3 FIGN FITM2 FKBP10 FKBP1B FKBP9 FLJ22184 FLJ44511 FLJ45079 FLT3 FMNL1
FNBP1L FNDC1 FNDC4 FOLH1 FOSL1 FOXB2 FOXE1 FOXL2 FOXL2NB FOXR2 FRAS1 FREM2 FRMPD1 FRRS1L FRY FRZB FSD1 FSIP2 FSTL1 FSTL3 FUT9 FXYD7 FZD10 FZD8 FZD9
GABBR2 GABRA2 GABRA4 GABRB2 GABRB3 GABRG3 GAD2 GADL1 GALNT13 GALNT15 GALNT17 GALNT6 GALNTL6 GALP GALR1 GALR3 GARIN1B GAS7 GATA6 GBGT1 GBX2 GCM2 GCOM1 GDF7 GFRA3
GHSR GIP GIPC3 GIPR GJA5 GJB4 GJB6 GJC1 GJC3 GJD2 GLB1L3 GLI3 GLIS2 GLRA1 GLT1D1 GNA15 GNB4 GNG12 GNG13 GNMT GOLT1A GPC3 GPC4 GPR119 GPR143
GPR150 GPR153 GPR173 GPR26 GPR27 GPR3 GPR37 GPRC5A GPRC5B GPRIN2 GPSM1 GPX7 GRAMD2A GRB14 GREP1 GRIA1 GRIA3 GRIA4 GRID2 GRIK4 GRIN1 GRIN2B GRIN2D GRIN3A GRIN3B
GRM2 GRM3 GRM8 GSC2 GTSF1 GUCY1A1 GUCY1A2 GUCY1B1 GUCY1B2 GYG2 H2AC2P H2BC10 H2BC9 H2BW1 HAAO HAGHL HAMP HAND1 HAO2 HAP1 HAPLN1 HAPLN3 HBZ HCAR1 HCCAT5
HCG4 HCK HCN1 HCRTR1 HDAC9 HECW2 HELT HES4 HHIP HIVEP3 HMCN1 HMGCLL1 HNF1B HOMER3 HOOK1 HOXA2 HOXA6 HOXA7 HOXD12 HPGD HRH2 HSD17B10 HSPA12A HSPB2 HSPB2-C11orf52
HTR1E HUWE1 HYDIN ICAM1 ICAM5 ICOSLG IDH3G IFNA6 IGDCC4 IGF2BP3 IGFBP1 IGFBP6 IGFBPL1 IGLL1 IHH IKZF1 IL10 IL12RB2 IL17RB IL19 IL1RAPL1 IL27RA IL36A IL36G INE1
INPP4B INSM1 INSYN2A IQGAP3 IRAK3 IRF6 IRS4 IRX1 IRX2 IRX5 ISM1 ISM2 ITGA2 ITGB3 ITGB4 ITGB5 ITGB8 ITIH5 ITPKA JAK3 JAKMIP2 JAM2 JAM3 JPH3 JUP
KBTBD11 KCNA4 KCNB2 KCNF1 KCNH1 KCNH8 KCNIP1 KCNIP2 KCNIP4 KCNJ3 KCNJ4 KCNJ6 KCNK1 KCNK12 KCNK13 KCNMB4 KCNN1 KCNQ3 KCNS1 KCNT2 KCNV1 KCTD14 KCTD8 KDF1 KIAA1210
KIAA1614 KIF5C KISS1 KL KLC2 KLF7 KLHDC7A KLHDC7B KLHL29 KLHL35 KLHL40 KLK12 KLK3 KLK9 KMT2A KRT13 KRT18 KRT18P55 KRT2 KRT20 KRT7 KRT76 KRT80 KRTAP10-9 KRTAP4-5
KRTAP9-9 KY L1TD1 L3MBTL1 LAMA3 LAMA4 LAMA5 LAMC2 LAMP3 LAPTM5 LCNL1 LDLRAD4 LFNG LGALS12 LGALS17A LGR5 LGR6 LIF LILRB2 LINC00261 LINC00472 LINC00588 LINC02381 LINC02897 LINC02913
LINGO4 LIPG LITAF LKAAEAR1 LMOD1 LMTK1 LOC100128239 LOC100129924 LOC100133461 LOC100192426 LOC100271832 LOC100506178 LOC100506274 LOC149950 LOC200726 LOC286189 LOC339529 LOC375196 LOC389033 LOC392232 LOC400548 LOC400940 LOC440461 LOC440896 LOC442497
LOC494141 LOC554223 LOC644189 LOC646903 LOC648987 LOC649133 LOC653486 LOC727710 LOC730668 LOX LOXHD1 LOXL4 LPAR1 LPAR3 LPCAT2 LPO LRRC10 LRRC25 LRRC32 LRRC3C LRRC4 LRRC56 LRRC8C LRRFIP1 LRRK2
LRRN1 LSR LUZP2 LY6E LY6E-DT LY6S-AS1 LYPD3 LYPD5 LYPD6 M1AP MAB21L1 MACF1 MAGEA8 MAGED2 MAL2 MALL MAP2 MAP3K15 MAP3K9 MAP7D2 MAP7D3 MARCHF10 MARCHF11 MARK2P9 MAST1
MATK MATN3 MB21D2 MC3R MCC MCF2L2 MCIDAS MCOLN3 MCTP1 MDGA2 ME3 MECOM MED12L MEDAG MEFV MEGF6 MELTF MEOX2 MET MFAP3L MFAP5 MFSD2B MGARP MGC16275 MGC2889
MGC45800 MID1IP1 MIR100HG MIR1179 MIR122 MIR124-1 MIR124-2 MIR1257 MIR1468 MIR190B MIR193B MIR206 MIR208A MIR2682 MIR299 MIR3141 MIR3150A MIR3150B MIR3193 MIR338 MIR34C MIR3591 MIR3663 MIR3945 MIR4323
MIR4475 MIR4497 MIR4536-1 MIR4683 MIR4696 MIR4792 MIR4798 MIR501 MIR662 MIR663A MIR665 MIR889 MIXL1 MLC1 MLF1 MLXIPL MMP16 MMP24 MMP28 MMP9 MOGAT1 MOGAT2 MOS MOXD1 MPP3
MPZ MPZL2 MRAS MRGPRG MSC MSN MSRB3 MT1E MT1L MTARC2 MTCL1 MTMR7 MTMR8 MTSS1 MUC2 MXRA5 MXRA7 MYBPHL MYCL MYH14 MYO15B MYO7B MYOM2 MYT1 MYZAP
NAB2 NACAD NALF1 NAP1L3 NCKAP1 NDRG4 NDST3 NECAB1 NEFM NEGR1 NES NEURL1B NEUROG2 NEUROG3 NFATC2 NHLRC1 NICOL1 NID1 NID2 NIM1K NINJ2 NIPAL1 NIPAL4 NKAIN1 NKAIN2
NKX3-1 NLGN1 NLGN2 NMBR NME5 NMNAT2 NMU NODAL NOL4 NOS1 NOTUM NOVA1 NOVA2 NOXO1 NPBWR2 NPFFR2 NPHS1 NPNT NPW NPY NPY2R NR2E1 NR2E3 NRARP NRCAM
NRG1 NRG2 NRG3 NRGN NRXN1 NTF3 NTN1 NTNG1 NTNG2 NUDT14 NUP210P1 NXPH2 NXPH3 OBSL1 OCIAD2 OCRL OCSTAMP OLFM3 OLFML2A OLFML2B OPCML OPRK1 OPTC OR10P1 OR1F1
OR1I1 OR1N1 OR2Y1 OR3A4P OR4D2 OR52I2 OR56A1 OR5AU1 OR5E1P OR8B8 OR8S1 OSM OTOS OVOL2 OXGR1 OXR1 OXT P2RX2 P2RX5 P2RX5-TAX1BP3 P2RY2 P2RY4 P2RY6 P3H4 P4HA3
PACSIN1 PACSIN3 PAK5 PALM3 PALS2 PAPLN PAPOLB PAPPA PAQR5 PARP8 PCDH17 PCDHAC1 PCDHB1 PCDHGB4 PCDHGC3 PCP4 PDE1B PDE1C PDE3A PDE8B PDGFA PDGFD PDGFRL PDZRN3 PEAK3
PEG10 PERM1 PEX5L PFN2 PFN3 PGRMC1 PHF6 PHLDA2 PHOSPHO1 PID1 PIEZO2 PIK3R5 PIM2 PIR PKD2 PKHD1L1 PKIA PLA2G2A PLA2G3 PLA2R1 PLAAT1 PLAAT5 PLAC9 PLAU PLCB4
PLCE1 PLCXD1 PLCXD3 PLD5 PLEKHA6 PLEKHA7 PLEKHA8P1 PLEKHG3 PLEKHH1 PLEKHH2 PLEKHO1 PLIN4 PLPPR1 PLPPR4 PLPPR5 PLTP PLVAP PNMT PNPLA3 PNPLA5 PODN PODXL PODXL2 POPDC3 POU2AF3
POU3F1 POU3F4 POU4F3 PP14571 PPARG PPFIA2 PPFIA4 PPM1M PPP1R14C PPP1R1B PPP1R3C PPP1R3G PPP1R9A PPY2P PRAF2 PRDM13 PRDM16 PRDM5 PRICKLE1 PRIMA1 PRKAA2 PRKAG3 PRKCA PRKCH PRKD1
PRLH PRM3 PROM1 PROSER2 PRPH PRR15 PRR18 PRR35 PRR5 PRRT3 PRSS12 PRSS3 PRSS33 PRTG PSTPIP2 PTCH1 PTCH2 PTCHD4 PTENP1 PTGER1 PTGER3 PTGES PTGFR PTGS1 PTGS2
PTPN13 PTPN14 PTPRM PTPRR PTPRT PTPRZ1 PXDN PYDC1 PYGL QRFPR R3HDML RAB3C RAB6B RAB9B RADIL RADX RAI14 RALYL RAMP2 RAMP3 RAPGEF4 RASAL3 RASEF RASGRP1 RASIP1
RASL10A RASL12 RASSF10 RASSF5 RASSF8 RBFOX1 RBM11 RBP1 RBPMS RCSD1 RDH13 REC114 REEP2 RELN REM1 RERG RET RETREG1 RFTN1 RFX6 RGCC RGMA RGS22 RGS4 RGS6
RGS7 RHBG RHOH RIBC2 RIMS1 RIPOR2 RMST RNF150 RNF180 RNF183 RNF207 ROBO2 ROR2 RPH3A RPP25 RPRML RPS6KA2 RSPH6A RSPO1 RSPO3 RTL4 RTL5 RTN4R RTN4RL2 RTP1
RUNX3 RUSC2 S100A12 S100A7 S1PR3 SACK1A SACK1F SACK1G SACS SALL4 SAMD14 SAMD5 SARDH SBSPON SCARA3 SCG3 SCGB1C1 SCGB1D4 SCGB2A2 SCGN SCIN SCML1 SCN3B SCN4A SCN4B
SCN5A SCUBE1 SEC14L2 SEC14L5 SEMA5A SEMA6D SEPTIN10 SEPTIN12 SEPTIN4 SERHL2 SERPINE1 SERTAD4-AS1 SERTM1 SEZ6L2 SFRP2 SGCA SGCE SGIP1 SGK1 SGPP2 SH3BP4 SH3PXD2A SHANK3 SHCBP1L SHISA2
SHISA3 SHISA8 SHISAL2B SHTN1 SIGIRR SIM1 SIM2 SKAP1 SLC12A8 SLC16A12 SLC16A3 SLC16A6 SLC16A8 SLC1A1 SLC22A11 SLC25A48 SLC26A10P SLC26A8 SLC27A6 SLC34A3 SLC35F1 SLC35F3 SLC35F4 SLC35G2 SLC37A2
SLC38A4 SLC38A8 SLC41A1 SLC49A3 SLC4A4 SLC51A SLC5A4 SLC5A7 SLC60A1 SLC6A11 SLC6A15 SLC6A20 SLC6A3 SLC7A2 SLC7A4 SLC7A8 SLC8A3 SLC9A2 SLC9A5 SLCO2A1 SLFN11 SLFN13 SLFN14 SLIT2 SLIT3
SMAD9 SMC1B SMIM43 SMIM45 SMO SMOC1 SMPX SMTNL2 SNAI2 SNAP91 SNCAIP SNED1 SNN SNTG2 SNX22 SOWAHB SOWAHC SOX5 SOX7 SP5 SP9 SPATS1 SPECC1 SPHK1 SPHKAP
SPINK2 SPON1 SPP1 SPRR2D SPTSSB SRPX SRRM4 SRSF12 SST ST14 ST3GAL1 ST3GAL6 ST6GALNAC2 ST6GALNAC5 ST8SIA1 ST8SIA2 ST8SIA4 ST8SIA6 STAC STEAP2 STK33 STMN2 STMN3 STMN4 STPG3
STXBP2 STXBP5L STXBP6 SULT4A1 SUSD4 SUSD5 SV2A SV2C SVIL SYBU SYDE1 SYK SYNDIG1 SYNGR1 SYNPO2 SYNPR SYT1 SYT14 SYT6 TAC1 TACR1 TAMALIN TBC1D1 TBC1D30 TBKBP1
TBX15 TBX4 TBXT TCEAL4 TCEAL5 TCEAL6 TCEAL7 TCF7L1 TCP11 TEAD4 TEKT2 TEKT3 TESC TET1 TF TFAP2C TFAP2D TFAP2E TFF2 TFPI2 TGFA THBS2 THSD7A THY1 TIAM1
TINAGL1 TLL1 TLR7 TLX2 TM6SF2 TMC5 TMC6 TMC7 TMCC2 TMEFF2 TMEM132A TMEM132C TMEM132D TMEM145 TMEM150C TMEM163 TMEM196 TMEM215 TMEM240 TMEM255B TMEM26 TMEM61 TMEM63C TMEM74 TMEM92
TMEM98 TMPRSS13 TMSB15A TNC TNFAIP2 TNFRSF13C TNFRSF18 TNFRSF19 TNFSF8 TNFSF9 TNR TOX3 TPBG TPM1 TPTEP1 TRHDE TRIL TRIM2 TRIM36 TRIM54 TRIM58 TRIM7 TRNP1 TRPA1 TRPC3
TRPC4 TRPC5 TRPC6 TRPV3 TSLP TSPAN11 TSPAN2 TSPAN7 TTC28 TTC34 TTC9 TTLL9 TTPA TTYH2 TUB TUBA8 TUBB6 TWIST2 TYMSOS UBE2E2 UBL4A UBXN10 UCMA UCN3 UGT1A5
UGT3A2 UNC5C UNC5D USP2 VAV3 VEGFC VEGFD VGLL1 VIM VIPR2 VLDLR VSIG2 VSNL1 VSTM2A VSTM4 VSTM5 VSX1 VWA1 VWA5B1 VWF WFDC1 WFDC12 WFDC2 WFDC9 WFIKKN2
WIF1 WIPF3 WNK3 WNT2 WNT5A WNT7B WSCD2 XAGE5 XKR4 XKR5 YBX3P1 ZBTB7C ZEB2-AS1 ZFHX4 ZFPM2 ZG16B ZIC2 ZMAT4 ZNF365 ZNF385B ZNF41 ZNF483 ZNF512B ZNF648 ZNF662
ZNF663P ZNF674 ZNF804A ZNF804B ZNF831 ZNF890P ZPBP2 ZSWIM2 ZYG11A

Set: H3K27me3_Colonic Mucosa
